DGIdb Drug Targets 2026
Organism: Homo sapiens
Source: Harmonizome
Sets of proteins targeted by drugs by data aggregation

SPIRAPRILAT: ACE
NIP: ADRB1, ADRB2
CAPROSPINOL: APP
TIMAPIPRANT: PTGDR2
FAVIPIRAVIR: BLOC1S6, PBRM1
VALSPODAR: ABCC1, ABCB1, VDR
AMINOLEVULINIC ACID: BCL2
(R)-YNT-3708: HCRTR1, HCRTR2
DEXPROPRANOLOL: SLC10A1, TSHR, CYP2C9, CYP1A2, CYP2D6
UCM-05194: LPAR1
[3H]OXOTREMORINE-M: CHRM2
LINTUZUMAB: CD33
MAREIN: POLK
UCM 549: MTNR1A, MTNR1B
NAFTIDROFURYL: CYP3A4
I-191: F2RL1
PARTHENOLIDE: TAS2R8, IKBKB, NFKB2, TAS2R14, RELA, NFKB1
PRI-724: CREBBP, CTNNB1
UCM-14216: LPAR2
COMPOUND 29 [MOSLIN ET AL., 2017]: PDE4D, TYK2
UCM-1306: DRD1
REGRELOR: P2RY12
KMN-159: PTGER4
PIRLINDOLE: MAOA
UCM 793: MTNR1A, MTNR1B
UCM 724: MTNR1A, MTNR1B
FUB 349: HRH3
BS-194: MAPK15, CDK7, CDK9, CDK5, CDK1, CDK2
INDOXIMOD: MLST8, RPTOR, MTOR
JTE-013: P2RY10, S1PR2
